Organism: Saccharomyces cerevisiae S288C
Source: Saccharomyces Genome Database phenotype annotations

Genes whose perturbation gives this phenotype (1):
- HMG2 (hydroxymethylglutaryl-CoA reductase (NADPH) HMG2): overexpression, classical genetics, forms no karmellae PMID:18667535

Phenotype: endoplasmic reticulum morphology: normal
The size, shape, or appearance of the endoplasmic reticulum (ER) or its parts.
